response to immobilization stress
Homo sapiens, Harmonizome dataset GO Biological Process Annotations 2015

Any process that results in a change in state or activity of a cell or an organism (in terms of movement, secretion, enzyme production, gene expression, etc.) as a result of being rendered immobile. (Gene Ontology, GO_0035902)

Link: http://amigo.geneontology.org/amigo/term/GO:0035902
Set type: biological process

Genes (17):
- CRH (corticotropin releasing hormone)
- CRHR1 (corticotropin releasing hormone receptor 1)
- CYP1A1 (cytochrome P450 family 1 subfamily A member 1)
- CYP1A2 (cytochrome P450 family 1 subfamily A member 2)
- FOS (Fos proto-oncogene, AP-1 transcription factor subunit)
- GAL (galanin and GMAP prepropeptide)
- HNMT (histamine N-methyltransferase)
- NR0B1 (nuclear receptor subfamily 0 group B member 1)
- PPARG (peroxisome proliferator activated receptor gamma)
- PTK2B (protein tyrosine kinase 2 beta)
- REN (renin)
- SOD2 (superoxide dismutase 2)
- TFF1 (trefoil factor 1)
- TH (tyrosine hydroxylase)
- TPH1 (tryptophan hydroxylase 1)
- UCN2 (urocortin 2)
- UCN3 (urocortin 3)
